# nuclear ubiquitin ligase complex

Organism: Homo sapiens
Source: Gene Ontology annotations
Aspect: cellular component
Evidence codes: IBA biological aspect of ancestor; IDA direct assay

A ubiquitin ligase complex found in the nucleus.

Genes annotated directly (6):
- BRCC3 (BRCA1/BRCA2-containing complex subunit 3): part of, IDA PMID:14636569
- BRCA1 (BRCA1 DNA repair associated): part of, IDA PMID:14636569
- BABAM2 (BRISC and BRCA1 A complex member 2): part of, IDA PMID:14636569; IBA
- RAD51 (RAD51 recombinase): part of, IDA PMID:14636569
- BRCA2 (BRCA2 DNA repair associated): part of, IDA PMID:14636569
- BARD1 (BRCA1 associated RING domain 1): part of, IDA PMID:14636569

Further genes annotated to more specific terms (55):
- ANAPC1 (anaphase promoting complex subunit 1)
- ANAPC10 (anaphase promoting complex subunit 10)
- ANAPC11 (anaphase promoting complex subunit 11)
- ANAPC13 (anaphase promoting complex subunit 13)
- ANAPC15 (anaphase promoting complex subunit 15)
- ANAPC16 (anaphase promoting complex subunit 16)
- ANAPC2 (anaphase promoting complex subunit 2)
- ANAPC4 (anaphase promoting complex subunit 4)
- ANAPC5 (anaphase promoting complex subunit 5)
- ANAPC7 (anaphase promoting complex subunit 7)
- AUTS2 (activator of transcription and developmental regulator AUTS2)
- BCOR (BCL6 corepressor)
- BCORL1 (BCL6 corepressor like 1)
- BMI1 (BMI1 proto-oncogene, polycomb ring finger)
- BUB1B (BUB1 mitotic checkpoint serine/threonine kinase B)
- CBX2 (chromobox 2)
- CBX4 (chromobox 4)
- CBX6 (chromobox 6)
- CBX7 (chromobox 7)
- CBX8 (chromobox 8)
- CDC16 (cell division cycle 16)
- CDC20 (cell division cycle 20)
- CDC20B (cell division cycle 20B)
- CDC23 (cell division cycle 23)
- CDC26 (cell division cycle 26)
- CDC27 (cell division cycle 27)
- CSNK2A1 (casein kinase 2 alpha 1)
- CSNK2A2 (casein kinase 2 alpha 2)
- CSNK2B (casein kinase 2 beta)
- CUL7 (cullin 7)
- E2F6 (E2F transcription factor 6)
- FZR1 (fizzy and cell division cycle 20 related 1)
- KDM2B (lysine demethylase 2B)
- L3MBTL2 (L3MBTL histone methyl-lysine binding protein 2)
- MAD2L2 (mitotic arrest deficient 2 like 2)
- MAX (MYC associated transcriptional regulator X)
- MGA (MAX dimerization protein MGA)
- PCGF1 (polycomb group ring finger 1)
- PCGF2 (polycomb group ring finger 2)
- PCGF3 (polycomb group ring finger 3)
- PCGF5 (polycomb group ring finger 5)
- PCGF6 (polycomb group ring finger 6)
- PHC1 (polyhomeotic homolog 1)
- PHC2 (polyhomeotic homolog 2)
- PHC3 (polyhomeotic homolog 3)
- RING1 (ring finger protein 1)
- RNF2 (ring finger protein 2)
- RYBP (RING1 and YY1 binding protein)
- SAMD11 (sterile alpha motif domain containing 11)
- SAMD7 (sterile alpha motif domain containing 7)
- SKP1 (S-phase kinase associated protein 1)
- TFDP1 (transcription factor Dp-1)
- UBE2C (ubiquitin conjugating enzyme E2 C)
- UBE2S (ubiquitin conjugating enzyme E2 S)
- YAF2 (YY1 associated factor 2)

Identifier: GO:0000152
Parent terms: is a ubiquitin ligase complex; is a nuclear protein-containing complex
Child terms with annotated genes: anaphase-promoting complex (22); BRCA1-BARD1 complex (2); PRC1 complex (33); BCOR complex (1)
